hsa-miR-657
Homo sapiens, Harmonizome dataset TargetScan Predicted Nonconserved microRNA Targets

microRNA 657. microRNAs (miRNAs) are short (20-24 nt) non-coding RNAs that are involved in post-transcriptional regulation of gene expression in multicellular organisms by affecting both the stability and translation of mRNAs. miRNAs are transcribed by RNA polymerase II as part of capped and polyadenylated primary transcripts (pri-miRNAs) that can be either protein-coding or non-coding. The primary transcript is cleaved by the Drosha ribonuclease III enzyme to produce an approximately 70-nt stem-loop precursor miRNA (pre-miRNA), which is further cleaved by the cytoplasmic Dicer ribonuclease to generate the mature miRNA and antisense miRNA star (miRNA*) products. The mature miRNA is incorporated into a RNA-induced silencing complex (RISC), which recognizes target mRNAs through imperfect base pairing with the miRNA and most commonly results in translational inhibition or destabilization of the target mRNA. The RefSeq represents the predicted microRNA stem-loop. [provided by RefSeq, Sep 2009] (NCBI Entrez Gene Database, 724027)

Link: http://www.targetscan.org/cgi-bin/targetscan/vert_70/targetscan.cgi?mirg=hsa-miR-657
Set type: microRNA
Association: target gene-microRNA associations predicted using nonconserved miRNA seed sequences
Measurement: association by computational motif search

Genes (360):
TTC7A, RTL4, ELF5, TMX3, FRMD6, COL13A1, MAPK13, UGT2A3, DNASE2B, GPATCH2L, ADAM2, POLR3B, LSM3, DOP1A, DYRK3, RPL30, TNKS, BIRC2, SIMC1, CHST3, TRH, BPY2, EIF4G3, ZNF142, CDKN2C,
GAR1, BPY2B, BPY2C, ERP27, LINC02872, LARP1B, WFDC13, TPD52, CD83, CCPG1, DCLRE1C, LIMS3, C17orf67, GXYLT1, MMS22L, MEDAG, LIMS4, SPAST, ZNF605, TSPAN6, DMRT1, C10orf88, HEMK2, FAM149B1, EPHA6,
TMEM212, PGAM5, LINC02902, F8, FCRL2, LYLDT1, ZBP1, HTRA4, SDE2, E4F1, KLHL5, ASCL1, HORMAD2, ARSG, SIDT1, PTPRJ, PSIP1, C12orf76, WDR45B, LSMEM1, MCTP2, CHURC1, PRORP, ZNF449, PATE2,
DOCK5, SMC6, ALPK1, ATP6V1D, PTBP3, PTPN2, MT1E, KRABD4, KCNC1, MECOM, ZNF529, CCND2, CCDC144NL, IQCE, MB, GJB7, C6orf141, STAP1, PDCD1LG2, ADH4, NABP1, ENOX2, TRIAP1, NPY1R, MTRNR2L9,
C5AR1, MACO1, MRPS6, SLC5A9, SLC15A2, CUL4A, CYB561D1, RIN2, TARS1, CISD1, TSSK6, TNFSF11, SLC44A5, SHC1, HERC4, ZNF146, PRR16, TBXA2R, SCN4A, CNTNAP1, ABCG8, ABCA9, FAM107A, GLDN, DENND1B,
PARVG, SLAMF1, DYM, DKK2, TESMIN, RPL15, FRYL, EGFR, CDC27, DKK3, KCNMA1, DOCK8-AS1, WFS1, PRKD3, SLC5A8, ETV6, SLC2A6, CRY2, MGST2, SMO, SMARCC1, STAU1, BBS12, CRIPT, MYH11,
LRRC17, B3GALT2, CTSC, EFS, DCANP1, SERPINB2, GATD3, SMIM19, C6orf120, PRPS2, ATP2A3, DDHD2, TMC5, SNX30, SLC39A10, RTN3, AOPEP, TP53AIP1, ARHGAP6, TMEM229B, NEO1, PHLPP2, FHL1, CCDC74B, TMEM53,
BMP2, ATM, SOAT2, SCGB2A2, SOAT1, NHLH1, CLDN3, WASHC3, PRRG4, FAM124A, LMNB2, LIN28A, PGAP1, TRAM1, GPC6, JPH2, CMKLR2, HEYL, NHLRC3, CAPRIN1, CBLN2, ORC4, WIPF2, CCDC74A, ANKLE2,
GEMIN7, TRIM10, FGF19, PDE10A, N4BP3, SACK1A, FBXO21, CACHD1, HCN1, MACF1, XKR7, TMPRSS3, MARCHF1, SEPHS1, DYNAP, ZNFX1, NRXN1, SLC45A3, FCHO2, F2RL1, ADIPOR1, SPOUT1, LOC253044, TMEM88, DNAJB1,
PIMREG, RADX, PRDX3, SMAD5, KIF19, ERP44, UBR3, PHLPP1, SEMA6A, C17orf78, GARRE1, TMSB15A, SLC4A5, GOLGA4, AS3MT, SLC24A3, ANKRD66, SP100, NRK, SLITRK3, RNF157, BBIP1, MXD3, HOXA7, MAPK8IP3,
TMEM132E-DT, POPDC1, ATP9A, FAM174C, SLC25A30, WWC1, TMEM258, UNC13C, CNTNAP4, TMEM260, UCN2, EIF5A, CD164L2, PTGER3, MAP10, LEPROT, LCE2D, RBFA, MCC, NOG, RPS6KA5, DIPK1A, H2AZ2, CHLSN, ITSN1,
CYP3A5, EMSY, KBTBD3, DGKE, EMB, KLRD1, ZNF423, PMS2, ZNF460, LRRC8B, TMPRSS11D, BORCS8, KCTD12, AMT, ZNF195, DMAC1, ELAPOR2, YJU2, TMEM161B, BAIAP2L1, DGCR6, HSF2BP, XKRX, ZNF621, TBPL1,
CFHR5, SASS6, IL32, POLG, AXIN1, TXNDC16, ZDHHC7, RAC2, DTHD1, NMNAT1, CHD5, GLT8D2, IL37, ENPP7, EPB41, HAUS2, KRR1, STX8, NCOR1, EIF5AL1, NKD2, ZNF286A, TLNRD1, CHD2, TGM3,
ARL6IP6, LYG1, CAMK2A, ZNF217, TM9SF3, LRP4, DDX60, DDX47, ATP2C1, LRRFIP1, TARS2, E2F4, CUL5, SPMIP2, SLC6A15, CUL1, CANT1, ZSCAN29, SLC19A4P, ASAP1, CTNNB1, RAB29, DGCR6L, HSDL1, HABP2,
FAS, FGFR1OP2, DCTN4, AQP1, MED8, LAMP2, CDH8, LRGUK, ZNF286B, NFAM1
